# 11982591-Table1

Organism: Homo sapiens
Source: Harmonizome dataset GeneSigDB Published Gene Signatures
Set type: PubMedID
Association: gene-PubMedID associations by PubMedID of publication reporting gene signature
Measurement: association by data aggregation

Genes (67):
- NTF3 (neurotrophin 3)
- CCL3 (C-C motif chemokine ligand 3)
- IGFBP2 (insulin like growth factor binding protein 2)
- TGFB1 (transforming growth factor beta 1)
- TGFB2 (transforming growth factor beta 2)
- S100A8 (S100 calcium binding protein A8)
- CXCL8 (C-X-C motif chemokine ligand 8)
- FLT3LG (fms related receptor tyrosine kinase 3 ligand)
- IGFBP6 (insulin like growth factor binding protein 6)
- CSF3 (colony stimulating factor 3)
- DDR1 (discoidin domain receptor tyrosine kinase 1)
- BMP7 (bone morphogenetic protein 7)
- NOTCH1 (notch receptor 1)
- IRF1 (interferon regulatory factor 1)
- TXLNA (taxilin alpha)
- INHBA (inhibin subunit beta A)
- WNT10B (Wnt family member 10B)
- UBC (ubiquitin C)
- BMP2 (bone morphogenetic protein 2)
- MST1 (macrophage stimulating 1)
- IL2RA (interleukin 2 receptor subunit alpha)
- EDN2 (endothelin 2)
- CCL2 (C-C motif chemokine ligand 2)
- FSTL1 (follistatin like 1)
- ACTB (actin beta)
- HCAR3 (hydroxycarboxylic acid receptor 3)
- TNF (tumor necrosis factor)
- IGF1R (insulin like growth factor 1 receptor)
- TNFRSF10A (TNF receptor superfamily member 10a)
- CCL5 (C-C motif chemokine ligand 5)
- BSG (basigin (Ok blood group))
- IL10 (interleukin 10)
- DDR2 (discoidin domain receptor tyrosine kinase 2)
- GLG1 (golgi glycoprotein 1)
- IL6 (interleukin 6)
- EFNB2 (ephrin B2)
- NOTCH4 (notch receptor 4)
- CXCL5 (C-X-C motif chemokine ligand 5)
- WNT5A (Wnt family member 5A)
- NTRK1 (neurotrophic receptor tyrosine kinase 1)
- EBI3 (Epstein-Barr virus induced 3)
- CXCR4 (C-X-C motif chemokine receptor 4)
- PGF (placental growth factor)
- IGFBP3 (insulin like growth factor binding protein 3)
- EFNA4 (ephrin A4)
- SMO (smoothened, frizzled class receptor)
- IL13 (interleukin 13)
- CALCR (calcitonin receptor)
- HDGF (heparin binding growth factor)
- S100A9 (S100 calcium binding protein A9)
- CRHR1 (corticotropin releasing hormone receptor 1)
- GAP43 (growth associated protein 43)
- CSF2 (colony stimulating factor 2)
- IL1B (interleukin 1 beta)
- BDNF (brain derived neurotrophic factor)
- VEGFA (vascular endothelial growth factor A)
- IL4 (interleukin 4)
- IL17A (interleukin 17A)
- IL9R (interleukin 9 receptor)
- IL2RG (interleukin 2 receptor subunit gamma)
- INSR (insulin receptor)
- RPL13A (ribosomal protein L13a)
- IL1A (interleukin 1 alpha)
- CXCL2 (C-X-C motif chemokine ligand 2)
- TUBA1B (tubulin alpha 1b)
- FLT3 (fms related receptor tyrosine kinase 3)
- FGF8 (fibroblast growth factor 8)

Study: PMID:11982591
Link: http://genesigdb.org/genesigdb/signaturedetail.jsp?signatureId=11982591-Table1
